SNU-1040
Homo sapiens, Harmonizome dataset COSMIC Cell Line Gene CNV Profiles

cell line derived from large_intestine (Cancer Cell Line Encyclopedia)

Set type: cell line
Association: gene-cell line associations by copy number variation of gene across cell lines
Measurement: copy number variation by microarray

Low copy number (102):
RPS4X, RPS26P11, LINC00891, CXorf49B, CITED1, P2RY4, FAM226B, BCYRN1, ERCC6L, FOXO4, DMRTC1, NONO, PIN4, ITGB1BP2, DLG3, SLC7A3, PHKA1, NAP1L6P, SNX12, INGX, DGAT2L6, PDZD11, GJB1, FAM236A, PJA1,
RAB41, OTUD6A, CDX4, MIR676, NALF2, EDA, MAP2K4P1, LINC00269, NAP1L2, KIF4A, FLJ44635, IGBP1, CHIC1, RTL5, ZMYM3, GCNA, GDPD2, TEX11, OGT, CXCR3, ARR3, TAF1, AWAT1, AWAT2, HDAC8,
NHSL2, PABPC1L2B, PABPC1L2A, MIR384, MED12, NLGN3, CXorf65, TAF9B, IL2RG, MAGEE1, CYSLTR1, RTL3, LPAR4, TBX22, ITM2A, MIR4328, P2RY10, PGK1, GPR174, FGF16, PGAM4, ATP7A, COX7B, SH3BGRL, MAGT1,
HMGN5, ATRX, EFNB1, OPHN1, YIPF6, STARD8, BRWD3, TENT5D, CHM, POU3F4, PCDH11X, POF1B, DACH2, TGIF2LX, ZNF711, UBE2DNL, RPS6KA6, SATL1, CPXCR1, HDX, PABPC5, CYLC1, KLHL4, APOOL, OR2T11,
OR2T10, HCG4B
